Organism: Homo sapiens
Source: Alliance of Genome Resources disease annotations
Evidence codes: IEP expression pattern

Associated genes (1):
- PDGFRA (platelet derived growth factor receptor alpha): marker, IEP PMID:20190664

Disease: craniopharyngioma
A benign pituitary-region neoplasm that originates from Rathke's pouch. The two major histologic and clinical subtypes are adamantinous (or classical) craniopharyngioma and papillary craniopharyngioma. The adamantinous form presents in children and adolescents as an expanding cystic lesion in the pituitary region. The cystic cavity is filled with a black viscous substance and histologically the tumor is composed of adamantinomatous epithelium and areas of calcification and necrosis. Papillary craniopharyngiomas occur in adults, and histologically feature a squamous epithelium with papillations. (From Joynt, Clinical Neurology, 1998, Ch14, p50)
Identifier: DOID:3840
Synonyms: adult craniopharyngioma; adult craniopharyngiomas; Child Craniopharyngioma; Child Craniopharyngiomas; Craniopharyngiomas; neoplasm of Rathke's pouch
Parent terms: is a central nervous system benign neoplasm; is a neuroectodermal tumor
